# Cholecystitis

Organism: Homo sapiens
Source: Harmonizome dataset DisGeNET Gene-Disease Associations
Set type: disease
Association: gene-disease associations curated from genetic association studies
Measurement: genetic association by data aggregation from genome-wide association and other genetic association studies

A cholangitis that is an inflammation of the gallbladder. (Human Disease Ontology, DOID_1949)

Genes (51):
GCG, EHMT1, GDF2, TRAF3, GLP2R, NHERF1, VEGFA, GGT1, BTBD8, CTLA4, ENG, ADAM17, CXCL16, TP53, TPI1, RUNX3, JAK2, MUC16, PNPLA2, GGTLC3, F5, LOC101060233, ALDOA, SSBP2, GPT,
AGA, PKLR, IL33, ABCB1, ARSA, TBC1D9, S100A8, OPN1MW2, MYBL2, OPN1MW, GOLGA6A, ESR1, GPI, ACVRL1, GLP1R, RCBTB1, WIF1, PSAP, CLDN2, HK1, SMAD4, ABCG8, CHDH, BPGM, PSCA,
ABCB4

Link: https://www.disgenet.org/browser/0/1/0/C0008325
